Organism: Homo sapiens
Source: ChEA3, GTEx co-expression library
Content: the 300 genes whose expression follows the factor's most closely across GTEx samples

Co-expressed genes (300):
GPRASP2, BEX4, B4GAT1, MORN4, TERF2IP, BEX1, SLC22A17, INPP5F, PNMA8A, CALY, PAK3, BEX2, TCEAL2, MAP6, CADPS, NAP1L5, RAB3C, TMEM179, KIF3A, NALF1, SCN3A, GDAP1, CSRNP3, PREPL, SCOC,
FAM169A, ECE2, SARAF, UCHL1, PODXL2, TMEM130, SGSM1, INA, TSPYL4, GPRASP3, BEX5, PTPRN2, MAP9, TUB, TMEM196, CASD1, SLC7A14, USP11, TCEAL6, WDR17, PRKACB, BEX3, FBLL1, ZBTB8B, NAP1L3,
HMGCLL1, ATP13A2, MANEAL, KBTBD6, ATCAY, CRMP1, PNMA2, NRSN1, CDIP1, ABAT, NEXMIF, REEP2, MAGEH1, PABPC1L2B, MAGEE1, SMIM18, NOL4, NECAP1, TCEAL7, DNAJC6, MOAP1, CTXN2, DSCAM, SYNGR3, RUFY3,
CELF4, SEZ6L, SCAMP1, GET1, NYAP1, ABI2, KIFAP3, FNDC9, SLC25A14, SEZ6L2, BRD3OS, NORAD, GNG4, ARL3, PABPC1L2A, NDFIP1, PHYHIPL, GABRB3, RALYL, SCG5, KIF1A, ADGRB3, ZNF667-AS1, ATP9A, EID2B,
P4HTM, FRRS1L, SORCS3, NAT14, CPT1C, ZSCAN1, STMN3, BRINP3, SLC2A11, CSMD3, TTC3, SCAMP5, DYNLL2, NAP1L2, OTUD6B-AS1, DNAL1, SYT13, PTPRN, GDI1, TMEM59L, MAP2, RAB39B, FBXO2, GNAO1, ATP8A2,
BSCL2, GLRB, IGIP, APBA1, KIF21A, LRRC4B, ZDHHC22, LRRTM3, SMIM10L2B, MATR3, TUBB3, RNFT2, MAGEF1, CEP15, CAMTA1, DYNC1I1, TRO, ZSCAN18, OCIAD1, SV2A, ATP6V0E2, MAPRE3, CAMK2N2, CDS2, ATP1A3,
TCEAL5, ICA1L, RHBDD2, TAGLN3, KHDC1, ZFR2, VWC2L, GABRG2, ABHD10, ASTN1, VAMP2, CELF3, GPR19, RADX, EIF4A2, MAPK10, SMIM17, CCDC184, NALCN, JAKMIP3, CDK5R2, DZIP3, GRIA2, ZNF540, FAIM2,
ATAT1, ERC2, UNC79, LINC00237, STOX2, KIAA0319, UNC5D, TTBK1, LRRTM2, LINC01574, LSAMP, GNAZ, HSDL1, DNER, PNMA8B, BTRC, ACOT7, TMEM17, GPRASP1, PNMA3, DIRAS3, SNAP25-AS1, ZNF667, PNMA6F, DCLK2,
SALL2, HACD3, NCAM1, LHFPL4, GAD1, CLIP3, SYT11, MPP2, PIANP, SCG2, SYP, TM2D3, SLC9A6, KNDC1, MYT1L, B3GALNT1, CELF6, CLASP2, AASDHPPT, RAB6B, VAT1L, CELF5, ATP6V0E2-AS1, GABRA3, KCNIP4,
GPR61, MRFAP1L1, HAP1, WDR7, ANK2, NRSN2, TMEM35A, CALM2, NAPB, MAP7D2, SYNJ1, TRIM2, MRFAP1, MAPK9, SLC2A13, MLLT11, PEG3, AGAP1, ABHD14A, NSF, SCG3, GDAP1L1, CD200, CHRNB2, ELAVL4,
SHANK2, MTMR7, DENND6B, HDHD2, CADM2, ATP6V0A1, SYT5, ANKRD34C-AS1, KCNIP1, VSTM5, NACAD, TMEM14A, ARHGEF9, TPPP, ZC3H12B, JAKMIP2, ELAVL2, AP3B2, SOX1, BRSK1, EPB41L1, GRM7, KSR2, ASIC2, SVOP,
DCX, SNHG33, GAP43, ARHGDIG, ADGRA1, TMEM9, MAGEE2, YWHAE, TSPYL3, SEC61A2, AP3M2, MAPT, PRR36, NGB, DMRTC1B, ZIM2-AS1, PRKAR1B, DZIP1, CHIC1, SNU13, KIAA0408, RFK, MEGF8, ARHGAP44, KIF3C

Transcription factor: CXXC4 (CXXC finger protein 4)
